Organism: Homo sapiens
Source: Enrichr library DepMap WG CRISPR Screens Sanger CellLines 2019
Set type: genes whose CRISPR knockout reduces the fitness of a cancer cell line
Resource: https://depmap.org/

Genes (385):
A1CF, ABRAXAS1, ACIN1, ACTB, ACTR1A, ACTR3, ADAR, ADH5, ADIPOR2, AGAP6, AK4, AKIRIN1, AMY1B, ANKAR, ANKRD36, AP1S2, ARHGAP11A, ARMC10, ARPC2, ARPC3, ASCC3, ATAD2, ATL2, AVEN, AVPR1A,
BAK1, BCAP29, BCAP31, BLTP1, BMF, BMP2K, BNIP3, BORA, BPTF, BRCA2, BRD2, BRD8, BTAF1, BUD13, C19orf53, C2CD4D, CADM4, CATSPERT, CBX3, CCAR1, CCDC174, CCNB1, CCNL1, CD3D, CDCA5,
CDK2, CELSR2, CEP192, CEP290, CEP55, CFL1, CFLAR, CHD4, CIT, CMTR1, CNOT1, CNTN1, COG1, COG3, COG4, CORT, COX20, COXFA4, CREBBP, CRIPTO, CRLS1, CSDE1, CTDNEP1, CTU1, DDX11,
DDX3X, DDX51, DDX55, DEFB114, DIAPH3, DIS3, DIS3L, DNAJA1, DNMT1, DPPA3, DPY19L1, DRD5, DYNC1LI2, EEF2KMT, EGFR, EIF1AY, EIF2B1, EIF4G1, EIF4G2, EOLA1, EPC1, FAM133B, FAM25A, FAM91A1, FAR2,
FECH, FITM2, FMC1-LUC7L2, FOCAD, FOSL1, FUNDC2, GAPDH, GAR1, GAREM1, GET3, GIGYF2, GM2A, GOLT1B, GOT2, GPI, GPR61, GPX4, GTF2IRD2B, GTF3C3, H2AB1, H2AB3, H2AC12, H2AC25, H2BC12, H3-3B,
H3C11, H4C11, HBS1L, HEATR3, HIGD1A, HK2, HMCN1, HNRNPA1L2, HNRNPA3, HPCAL1, HRK, HSD3B1, HSP90AA1, HSP90AB1, HSPA13, ICAM5, IGLON5, IKBKG, ILK, IMMT, ING3, INO80B, INTS5, IPO7, IQCB1,
ITGAV, ITGB5, KAT5, KCNJ9, KIAA2013, KIF14, KIF20A, KISS1, KLRC2, KRABD4, KRTAP12-4, KRTAP21-2, KRTAP4-6, KRTAP5-3, KRTAP5-8, LCE5A, LGALS9, LHX5, LILRA6, LIMS4, LMNA, LSM10, LSM12, LSM14A, LST1,
MAGEA9B, MAGED4, MAP1LC3B, MAP2K3, MAP3K7, MBTD1, MCPH1, MDGA2, MED12, MED26, MED29, MED8, MIS18BP1, MIX23, MIXL1, MLST8, MMAA, MOS, MRGBP, MRPS5, MS4A7, MT1B, MTA2, MYH9, MYO1G,
NAA25, NAA38, NACA, NAIP, NASP, NBAS, NDC1, NELFA, NFATC2IP, NFE2L3, NFYB, NOLC1, NOP2, NOP53, NOP9, NOTCH2NLA, NRBF2, NSMCE1, NSMCE2, NSMCE3, NUMA1, NUP58, NUPR2, NXF2, OLA1,
PA2G4, PAF1, PAGE2, PAPPA, PARL, PAXBP1, PCBD2, PCNP, PELO, PFDN5, PFKP, PFN1, PGAM1, PGP, PIGY, PIK3CA, PIK3CG, PIP5K1A, PLA2G4B, PLAC9, PLG, PNISR, PNMA6A, POTEG, PPP1CA,
PPP1R15B, PPP2R2A, PPP2R3C, PPP4R2, PPRC1, PRAC1, PRAMEF2, PRAMEF22, PRB1, PRKRA, PRP4K, PRR23D1, PSMD8, PTMA, PTMS, PZP, RAB18, RAB1A, RAB28, RAB6A, RALBP1, RAP1B, RB1CC1, RBM10, RDM1,
RELA, RFC1, RGPD1, RGPD2, RHOG, RNF103-CHMP3, RNF14, RNF25, RNF4, RNF8, RPL26L1, RPS6KB1, SCAF1, SCARF1, SCG5, SCYL1, SEL1L, SFSWAP, SFTA2, SHC1, SKA3, SKIC2, SKIC3, SLC25A38, SLC25A5,
SLC2A1, SLC39A10, SLF2, SLX4, SMG7, SMIM3, SNAPIN, SNIP1, SNRNP48, SOX30, SP110, SPAG5, SPANXA2, SPECC1L, SPRR1B, SRP14, SRP72, SSX1, SSX5, STXBP5L, SUGT1, SUMO4, SURF4, SURF6, SVBP,
TAF13, TAF2, TAF8, TAFAZZIN, TBC1D20, TBCC, TBL1XR1, TBP, TDRKH, TEAD1, TEKT4, TFEC, TLK2, TM2D2, TM9SF3, TOR1AIP2, TPI1, TRAPPC13, TRIM72, TRMT10A, TUBG2, UBC, UBE2N, UBQLN4, UFC1,
UGP2, UNC50, UQCR11, USE1, USP18, USP36, USP8, VCX, VCX2, VNN2, VPS26A, VPS50, VTI1B, WBP1, WDR46, WDR55, YAP1, YPEL5, YY1, ZBED11, ZC3H13, ZC3H18, ZDHHC18, ZMAT2, ZNF141,
ZNF212, ZNF431, ZNF486, ZNF532, ZNF593, ZNF730, ZNF85, ZNFX1, ZNHIT6, ZSCAN18

Set: LOU-NH91
